# GO0007166 cell surface receptor signaling pathway

Organism: Mus musculus
Source: miEAA, miRWalk GO mature

microRNAs (32):
- mmu-miR-181a-5p
- mmu-miR-297a-5p
- mmu-miR-340-5p
- mmu-miR-34b-5p
- mmu-miR-223-3p
- mmu-miR-127-3p
- mmu-let-7b-5p
- mmu-miR-210-3p
- mmu-miR-149-5p
- mmu-miR-31-5p
- mmu-miR-324-5p
- mmu-miR-194-5p
- mmu-miR-326-3p
- mmu-miR-125b-5p
- mmu-miR-30a-5p
- mmu-miR-136-5p
- mmu-miR-184-3p
- mmu-miR-145a-5p
- mmu-miR-124-3p
- mmu-miR-30e-5p
- mmu-miR-24-3p
- mmu-miR-541-5p
- mmu-miR-7b-5p
- mmu-miR-9-5p
- mmu-miR-466h-5p
- mmu-miR-758-3p
- mmu-miR-17-5p
- mmu-miR-324-3p
- mmu-miR-301b-3p
- mmu-miR-190a-5p
- mmu-miR-26a-5p
- mmu-miR-19b-3p
